Set: EJM
Species: Homo sapiens
Database: Harmonizome dataset Klijn et al., Nat. Biotechnol., 2015 Cell Line Gene Expression Profiles
Description: cell line derived from haematopoietic_and_lymphoid_tissue (Cancer Cell Line Encyclopedia)
Set type: cell line
Association: gene-cell line associations by differential expression of gene across cell lines
Measurement: gene expression by RNA-seq

High expression (1639):
FAM151B C4B LOC642236 LOC100130746 KCNN3 RASGRP1 HIPK2 HCG27 HEATR5B CYP2R1 EOLA1-DT EOLA2-DT FAM227A GPATCH11 NMRK1 DGKE FBXW8 C4B_2 DICER1-AS1 C4A ASB16-AS1 AURKAP1 PIGF ATG2B IFI27L1
TRIM69 MIP TAS1R3 LOC100506551 SLC61A1 PAN2 LOC100131564 LOC286437 ATXN3 ZBTB3 ZBTB26 NGLY1 HCLS1 RSPH4A CLIC2 FBXO48 SIRT4 C2 GOLGA5 ZKSCAN8 SECISBP2 TRIM52 RAB30-DT PET100 KNTC1
PGBD4 RAB35 ANKRD36B SCARNA13 TP53INP1 OSTF1 POP5 MPHOSPH9 ERP44 POGLUT1 SYNE3 FOXN3-AS1 LOC100506302 FAM227B STX5 TINF2 MIR4658 STAT2 DNAH7 LINC-PINT RAD51-AS1 ZSCAN9 L3MBTL1 AUH ZSCAN16
MAP3K14-AS1 ZNF726 EPM2AIP1 MED13L B3GNT4 ADHFE1 GATC ZSCAN26 MARF1 LINC00339 LOC100132352 TTC41P EZH1 ATG4A DICER1 ZKSCAN4 LOC100507460 LOC100288798 ZNF558 PPP4R3A ZNF141 CCNK TMT1A TRIM38 ASTE1
CCNE2 CCDC69 LOC100506379 OCLM PRKRIP1 MIR186 ZBTB38 PNISR LOC100630923 LOC100505951 C9orf43 ERICH6 CCDC14 NEB AHSA2P SNHG20 TSSK4 CCDC163 HMGA1P4 STX17 TUT7 DORIP1 RNF10 ARHGAP31 LOC400927
CUTALP BAZ2A C2orf42 INSR UBE4A ZNF681 PHYKPL IFNAR1 NOMO2 NFATC2IP HROB CPEB4 C2orf76 ZAN PATL2 EEF2KMT SECISBP2L H2AC15 LOC100506282 CDR2 NRDE2 ATP8B5P H2BC15 H4C5 SLC13A4
CLASP2 KMT2E-AS1 TPI1P2 ERCC4 RPS15AP10 MCEE PLAG1 RALGPS1 LOC100506538 NXPE3 PTPN18 CEP120 C1orf220 RAPGEF4 LOC100507462 SPCS2 CPSF2 MICB PLEKHM1 PSMC1 CCDC88C FBH1 SP1 IFNAR2 UFL1
SUPT7L HIVEP1 NFIL3 B2M MED12L GMDS-DT TMEM214 XRN1 PPP4R1L HTATSF1P2 PPP1R3E THEMIS2 ZNF655 DDX24 ZNF277 DCDC2B SEL1L APH1B DMTF1 NOTCH2NLA RAP2B TRIM4 DXO ODAD3 TMEM140
HLA-E EAF2 DBI SPRYD3 ALG13 BRAF NECAP2 PHF1 TSTD3P HYKK FOXN3 TENT5C SYVN1 LOC339666 PBXIP1 LRRC57 DGLUCY EEF2K ACBD3 H2BC11 ZKSCAN3 PRORSD1P ZKSCAN8P1 ZNF638-IT1 RBM45
ASB16 VPS39 CLUHP3 KRABD5 BTAF1 ZNF559 LUC7L2 ANKRD36 EYS UBE2J1 THTPA RAB2B TTC31 KHNYN LNX1 AFTPH RAB5B ANKRD12 EML6 EXOC1 RTCA-AS1 STARD5 ZNF841 ASB3 CLK4
RUSF1 TMUB2 DNAH1 EIF3J-DT LOC100289361 HYCC2 ST6GAL1 LPIN1 MEI1 KLHL28 ANKAR TMEM186 IQCB1 MIR4517 MAP3K14 NBR1 ZNF800 TMEM198B ERLEC1 CNTRL TMC3 MSL2 EIF4E3 TMEM39A POLR1HASP
GPR75-ASB3 LOC202181 NUDT2 DEPTOR NMU MIR761 BECN1 H2AC11 INSIG1 CBX7 DNAH6 GOLM1 CRY2 SPCS2P4 CHMP4A ABHD3 SLC5A2 ALG2 SOS2 ZNF709 CCNL1 MINDY3 RXRB LINC00630 NDUFB1
SOS1-IT1 ZNF79 PM20D2 GZF1 H3C2 ANKRD49 FAABTP SKIC2 PLEKHM3 TVP23C ABHD1 TTN-AS1 IL16 LOC100129216 PIGL GOLGA8B GRAMD1C CFLAR-AS1 RIC1 P2RX4 HIPK3 SLC26A5 CFLAR ATF6B SPRYD4
TTN PTPN4 SLC30A4 GIGYF2 RPSA2 PREB BTN3A2 H2BC7 PIP4P1 LYSMD3 RPL32P3 SCARNA16 E2F2 KAT8 H2BC6 RAB24 NPHP3-AS1 PLPP5 VWA7 RAB28 ANKZF1 ZNF506 PBX2 UBR7 DCAF16
FBXO10 DPY19L2P2 IPO5P1 NOMO1 ERGIC3 TMEM101 CLINT1 LINC01144 COG7 TMEM268 H2BC17 LOC100134091 TMEM209 CCDC159 GOLGA8A SLC35B3 ARPC5L YIPF1 SLC4A9 SULF2 UBN2 ZNF600 RPL23AP64 ZNF154 TTC32
ZNF76 RNF103 CRIPT RNF19A MARCHF6 LOC100270804 DNAJB9 DNAAF10 HLA-DOB ANKRD13C-DT LOC100505932 LOC100335030 BMS1P20 RAG1 ORAI2 RAB36 SCART1 CARNMT1 HSD17B8 TMEM161B FRG1BP MBD4 NEAT1 VPS52 H4C8
LINC01004 MOAP1 MIRLET7D LOC100133315 MTM1 ZNRD2-DT BOD1L1 LOC100128908 MAN2A1 SLC24A1 INSIG2 POLR2J3 UBAP2 SLC25A36 H2BC18 FBXL4 ENTPD4 LOC653739 SYCE2 PRKAR2A-AS1 PAPOLG BIRC3 LOC100272217 ZNF266 LOC100506473
BTN3A1 ATP6V1G2 DPP8 YWHAEP1 TSC1 SEPSECS-DT LINC00997 SLC25A20 UBQLN1 ANG MTMR1 H1-2 ARFGEF2 LINC00847 ZC3H10 SOS1 ZNF559-ZNF177 LOC100506486 SIL1 CCDC93 ARL14EP FCHSD2 LOC728323 MYDGF PPP1R21
CNTD1 ZBTB22 JAK3 PGPEP1 ABCB9 PIM2 ZNF767P PPIEL NRCAM PDK1 KASH5 ITSN2 METTL3 ZCCHC8 TUT4 MIR635 CNOT4 HSP90B3P SEC14L1 ZNF740 GNG3 GALT ATXN7L3 NFX1 SERINC3
DCAF11 TOB2P1 CWF19L2 MANEA TRIM66 ZBTB25 LDLRAP1 DERL1 ANKDD1A CEP135 NBR2 ZNF876P LOC100507053 YPEL3 ATG13 CEP350 SYCP3 CFL1P1 JRKL LOC100506639 CTBS TMEM168 GOLGB1 CLP1 GMPR2
BTBD7 WHRN H2BC4 DEMA1 POLR3GL RPGRIP1 WHR1 ZNF619 ZNF808 SNORD59B CEP152 INVS ZNF189 DENND4C CKMT2-AS1 BMP6 TMEM258 ZNF233 GANAB OSER1-DT PAIP2B DHRS1 CDC26 RHBDD1 KMT2E
USF3 ARFGAP2 COL4A4 GBA2 CNBD2 ZNF91 ITGB7 ZNF493 TOX4 LOC100652768 SMIM7 ZNF671 ZNF248 CPNE5 BRD2 PPM1N AMHR2 RRAGB KLHL3 CNDP2 H2AC17 POT1 TXNIP TXNDC11 SELPLG
LOC648987 TTC9C B4GALT3 ZSCAN12 CMTR1 SWT1 POLQ ZNF83 LOC100506746 PCBP1-AS1 LOC100129917 EFCAB13 SMARCC2 RASA2 CDK14 HARBI1 RWDD2A TRIM23 ATOSA C1D LOC100129148 SNX29 LOC285819 LOC100506458 C2orf92
RNF13 PHF7 SRP14-DT CPSF7 ARHGAP27 ILRUN C6orf89 CTC1 MDP1 NCOA2 ATAD3C LOC100288069 ZBTB48 ZNF267 TNRC6A SMG1 BSCL2 RHOQ MIR3614 ACSS1 MYO15A EMC7 FANCM CCDC28A POU2F1
SSR1 LOC100505620 RPLP0 NRSN2-AS1 TAF11 TRAF6 COX17 PTP4A3 USP16 SNORD54 PCGF5 RBM12B-AS1 MARCHF8 DTNBP1 NKAPP1 ZNF557 IKZF4 CCDC82 THAP6 SEC24A KMT2C ACVR1C SLC35A5 LOC100653247 PNPLA8
SRPRA BEND7 SNX22 SH3GLB2 BMP8A LOC100289561 OFD1 TCAF2 TRMO ARHGAP19-SLIT1 SPICE1 MMP19 ZNF417 LOC100293044 ZNF830 WIPI1 PGBD1 PJA2 PHC3 RNPC3 INTU ACSBG2 TMEM216 GARIN1A PPIB
LOC100507291 RNGTT LOC286367 UBXN4 NEMP1 STX17-AS1 VPS13A-AS1 SEPSECS ZNF275 CALCOCO1 RNF38 ACTMAP TCF4 NACA HSPBAP1 GPRASP1 TRIAP1 KDM4C ZNF14 C11orf71 RSRP1 LOC100287497 H2BC8 DDX6 LOC100293704
MKRN1 CREBRF SLC4A1 TMEM185A BLTP3A RBM44 ZNF782 GGT7 ZNF101 SLC39A7 PIK3C3 CHAC2 SP3 BLOC1S6 ZSWIM3 TRIM39 ARR3 ALG1 CHD2 USP48 ANKRD36C C2orf68 BLOC1S5-TXNDC5 RNF122 RBM33
VPS13A ZNF675 COQ5 KIAA0040 ZNF484 USP34 HERC1 H2BC12 PLPP6 SETD2 RFFL NPIPB3 USP4 GCC1 TRIP4 SAPCD1 LOC100130357 LOC100132356 C8orf44 VRK1 MIR3916 ALKBH3 PCMTD1 ZNF763 CBLL1
NLRP1 PABIR1 ZNF708 CDKN2C UNC50 LINC03124 NIPSNAP3B ZMYM5 STAT1 HESX1 EFCAB14-AS1 ELAPOR2 YPEL5 H2BC13 LINC00324 ZSCAN20 RASA4B ODAD1 BMP8B SPPL3 CCDC191 METTL22 GRIPAP1 TRIP11 HCG11
ZBTB37 MIR4639 BTN2A2 LINC01126 IRF9 ZNF227 TTC21A MIB1 LOC646762 FBXO38 VPS35L ZFC3H1 PRP4K LOC100507487 SPATA24 USP3-AS1 ZNF184 CASD1 USP46-DT ALG1L2 CDK5RAP2 GPBP1L1 AGBL3 CEP97 LOC100507501
PIGO LOC100507283 SH3BGR UBE2H SAMD9L LINC01431 RAF1 FOXO3 NLRP9 CTDSP2 PIF1 NKTR FLJ37201 DUSP22 PTGDR2 RNFT2 CCNC GTF3C2-AS1 PRDM2 NOMO3 MIR4453HG BRD10 NME9 SIDT2 C17orf107
AKAP9 MIR611 HCG25 ORMDL1 PIK3IP1 STAT4 LOC389765 TMEM254-AS1 RADX ZNF460 ZNF846 SNORD62B RPN2 OTUD6B-AS1 LYG1 TMEM254 ARLN FGD4 TCP11L2 LOC644961 ZNF211 RASA4 ZNF317 RNASE4 ZC3H11A
MSMP TSPAN31 TEKT4P2 ZNF35 SLC23A3 POLN CDNF ZNF426 CBLN3 MSH5 TAPT1 TRAM1 RANBP9 ANKRD16 GTF2A1 LOC100147773 AGO4 AASDH TNFAIP3 TRAF3IP3 COPB2 SLC23A1 RAPGEF1 HSPA13 ALG9
LY6G5C ING3 ZNF235 TAFAZZIN SLC39A8 SDR39U1 ZSWIM1 MIR4315-1 PGBD2 ELMOD3 ZNF133 CYP20A1 EIF1AD ALDH1L2 ZNF136 ARMC8 TRIM72 RBM5-AS1 RAD51L3-RFFL DDX17 RASSF5 DTNB MAPK3 ZNF254 NPIPB5
SNRNP27 MTMR10 ITPR3 MYLIP KIF27 ZNF573 OS9 SKIC3 DMXL1 CAMKK2 LINC01011 ZMYM6 SEMA4D H2BC20P PJVK H2BC5 POU2F2 ZNF571-AS1 EIF2AK3 RBM48 HMGN4 SLU7 CCDC134 SPAG4 SUOX
FAM114A2 DNAJC10 COX7A2L SMG1P3 MSH5-SAPCD1 SIAH2 ALKBH4 THUMPD3-AS1 DNAH3 SNORA60 TBC1D22B LOC730101 RRAGD LINC01347 KDM7A APOBEC3A CNTLN SNORD59A DEF6 BTBD3 GPR179 TEP1 DCTN5 PELI1 ALDOC
FAM86HP INPP5B GIPR TMEM106A TOR3A CTSO SEPTIN1 SPG11 LOC644656 INO80D OLMALINC ATM HP1BP3 CCNDBP1 PPP1R11 GOLGA6L5P N4BP2L2-IT2 ORMDL3 MTMR3 STK16 RNF5 BTG2 KCNJ13 TAF4B CCDC121
ZNF844 SIAE PUM2 YIPF4 CEP128 USP28 GARNL3 HDAC5 ZNG1F H3-3A RBM5 HMGN2P46 DENND2C CIMIP2B ZNF85 CARF REST INTS6L SF3B2 FOXO4 PCAT6 LOC730098 CDK5RAP3 GSKIP ARHGAP11B
RECQL5 PLA2G4C RSRC2 TRRAP HINFP DRC2 ZNF785 LRRC69 AMPD1 ARHGAP19 KLHL9 NEU3 BTN3A3 LOC100129104 SLC38A9 PA2G4P4 LOC728024 PLXNC1 MPZL3 ZNF816 ARID5A ZNF17 ZNF212 IDNK ZNF571
ATP6V1C2 FMR1-AS1 STT3A LGMN ILF3-DT INTS8 METTL25 PDCL3P4 INTS6-AS1 ATP11B FKBPL USP3 LINC00652 MIR4712 SNORD19 SPAG8 LOC155060 TSTD2 DUSP11 ZDHHC23 ZNF441 NABP1 SMPDL3B FAM111A TNRC6B
GAPVD1 APOM DERL3 RALGPS2 C12orf43 ZNF75D VAMP7 TIRAP LIG3 RIPK1 ARFGAP3 ACTR8 GAB1 RCL1 STX1B SUGP1 VMAC LDAH CEP70 BICRAL THAP5 SCARNA27 LINC00663 DOK3 ZNF805
SEMA3F-AS1 GTF3C2 CIRSR HEMK1 KDM3A HMBOX1 POLR2J2 COG5 PTAR1 ZRANB2 SNORD94 SNORD58B LOC646214 OGT ZNF226 LOC81691 BIRC6 PSMB8-AS1 DNAJC16 PDIK1L ALG10 RNF41 ZNF700 NAPA-AS1 CFAP70
TAPBPL METTL4 NICN1 COPG1 MAN1A2 MIR570HG SPATA7 STK4 FADS2 MGME1 BTBD18 TSLIG2 SNORD31 FKBP2 LRP5L PPWD1 KCNQ1OT1 ATRAID IRF5 ZNF845 TXNDC5 GKAP1 PI4K2B NTAN1 FBXW4P1
CCDC148 ZNF350 LRRC37BP1 MYH11 TMEM44-AS1 RPL19P12 MIAT MTCP1 CCDC66 PAPOLA SUGT1P3 HVCN1 C19orf38 ANXA6 NT5C1B ELL2 C2CD2L DCAF1 CDYL VAMP1 MIR2110 MON2 FAM185A ZNF397 ELMO2
ANAPC5 ALAD HLA-C CHRNE IL10RB-DT ZNF284 NAPG CCDC39 HLA-B MMGT1 PIGB ZNF611 PKD1L1 CCDC174 EBLN3P SNORD96A PILRA LOC653712 CHCHD7 GDF9 TBC1D17 ATP6AP1 USP8 VPS33A CEP83-DT
H2AC6 LRRFIP1 PARP16 ZNF765 INCA1 TRIM25 TAF1L ZNF177 GEN1 FAM86C2P ZNF461 ZNF585A RETREG3 PHKG2 ANKRD19P EP300 CIRBP POLR3A RC3H1 SUDS3 CCDC15 SEC22A JMY AP1G2 DEPP1
STK38 LOC100289230 ERN1 FLJ38717 ETFBKMT OXSM ZFP62 VOPP1 NR3C1 FICD INPP4A RPL11 OSBP ZSCAN16-AS1 VAMP2 LRRIQ3 TVP23C-CDRT4 IL23A SNORA25 PRDM15 FRYL DENND1B ARMCX3 CASP10 TATDN3
SNORA5B TANC1 AMY2B IDS CDRT4 HAPSTR1 GHRL MBNL3 ZNF224 RING1 LOC100128164 TMEM218 FAM120A2P PRPF39 LOC441124 RGP1 DNASE1L1 SERPINB9 NAPEPLD LENG9 NSMCE3 PRRC1 ARMCX5 OXNAD1 LOC728975
OMA1 CCT6B LINC00342 TRMT10B TXNDC15 SNORA56 ZNF789 ZNF222 MAN1A1 ACAD8 U2AF1L4 INSRR ITCH KLF11 UBXN2A POLR2B LOC100506124 MSMO1 PDE4DIP STT3B DHX8 FDXACB1 TMED9 ZKSCAN2 SDCBP2-AS1
GMPPA SPATA31H1 UBE2Q2P1 CSNK1G3 AP4B1-AS1 LCA5L VWA5A NFXL1 ZNF525 MYBPC3 GCNT2 CSNK1G1 GNPTAB ARHGEF3 METTL9 ZBTB33 SRP72 MDC1 PLCL2 ODF2 KIF22 DNHD1 DAD1 LOC401052 GPSM3
TMEM179B SNORA84 MAK CYP3A7 FAM47E-STBD1 CLMN RPS10P7 FUNDC2 TTC16 MED8 DHDDS KCNAB1 CLK1 BUD13 ARMCX6 TMEM8B PPP6C ZNF20 ZRANB2-AS1 TMEM42 ZNF880 ETAA1 SIK3 ZKSCAN5 ZBTB44
SRSF6 ZNF518A GMFG ZNG1B PSME4 POC5 CLASP1 RAD17 EMSY HSH2D VPS13D PFDN5 POPDC2 DKFZP586I1420 RICTOR GMPPB NDE1 ZNF225 PDIA4 ZNF304 CRLF3 BACH2 RAD54L2 H2AC12 SMAP2
SEC62 GPR160 GOLPH3 CEP295 NARF-IT1 SETD3 SENP7 PHF8 SASS6 AOC3 DENND11 SLC25A51 PRKCSH MIR497HG KIF21B TFIP11 STBD1 KRIT1 ARMCX3-AS1 GHRLOS MAP1LC3B2 PRKD3 ZNF587 ZNF554 RNF214
WDR45 ZNF776 SNORD19B DNAJC27 LOH12CR2 GYG1 AP4B1 FBXO16 ARRDC3-AS1 FBXO33 LOC100287329 DNAAF4-CCPG1 DPY19L1P1 PABIR3 AGAP5 ELOA-AS1 ZNF329 CXCR5 CASP3 SRCAP LOC643770 ZBTB34 ZNF510 AGBL2 ARV1
CCPG1 SRSF9 NDST2 BRPF3 EPCIP-AS1 GFOD1 APTX ATP2C1 ICAM3 LOC100507002 RNF167 HECA ZNF529 GNG7 CYTH1 CAPN7 LOC100506114 SAR1B IQSEC1 SLC25A46 BARD1 RUMY1 TIPARP SRPK2 STX18-AS1
ANKHD1-EIF4EBP3 LACC1 COL4A3 PIP4P2 SMC1B RASGRP3 ZNF182 LOC100130705 NFE2L1 LCT C9orf72 SNORA75 SNX1 GTF2E1 ACYP2 PPP3CC GHITM BTD HBP1 FAM8A1 NADK SEC14L1P1 SPCS1 PIKFYVE TMEM59
GGA2 PIPOX RNU2-1 AVEN EDEM2 LOC100288846 RNU2-2 NPAT ARSG LOC100506544 SLC25A45 LOC643072 OXR1 TAPBP NRAS ERVK13-1 PMS2P1 EOLA2 RMP64 MYO7A POLR1H SLC12A2-DT SLC25A42 ZBTB39 RPS15A
SNORA55 CLPX ZNF490 EIF4B SS18L2 COBLL1 TTC14 ZNF2 COMMD3 MCF2L2 ESYT1 FADS1 KDM7A-DT GPRASP3 ZSCAN21 MIR3651 BCL2 ZNF322 DOP1A ZNF302 PDIA6 INO80B-WBP1 MIA3 RC3H2 FKBP11
GLYR1 RANBP6 PRDM1 RRM2 RAB30 ZNF181 JAK2 SELENOT FNDC3A GOLGA1 RUMY2 LTN1 PFKFB1 SOAT2 ZNF814 SAXO4 LOC100132272 SNAPC3 SLC37A4 MYLK-AS1 CYBC1 SYNE1 MRE11 ANKHD1 ZNF436-AS1
EHHADH-AS1 TMEM232 SATB1 RUMY4 SNORD22 RPL27 ARPC2 C1GALT1C1 DUSP28 ZNF383 MASP2 LRRC70 DIPK1A LOC286190 SNHG33 ZBED6 FBXW2 CNOT6L NUDT16 PCCB HACL1 ZNF155 GLT8D1 APOBEC3D GCNT7
PLCXD2 BLTP1 ZNF274 NACA2 GUSBP2 SEC61A1 LOC100379224 H3C10 MIR25 ZBTB43 FKBP15 GON4L CATSPERD LOC100652999 ZNF419 CIDEB CELF1 JMJD1C SNORD5 TMEM143 PCYOX1L PARP12 AKAP10 SGCE ZBTB6
MTIF2 SYF2 MROH8 DDOST RBSN VCPKMT H2BC21 TRAPPC2B ENTPD3-AS1 ZNF732 ZNF816-ZNF321P PYGO2 DNAJC27-AS1 MIR922 LOC148413 SPEN SLC35E1 GABPB1 RB1CC1 SNORD28 PEX2 GRID2IP PHACTR1 ZNF595 C11orf65
RUFY3 LINC01311 BMS1P4 SNORD27 ZNF547 MTX3 SNORA71E XPA MIR4751 C14orf93 OTUD5 CRYGS LOC100294341 SEMA4A LCORL ZNF772 KCNMB3 NAALAD2 SSR3 PDXDC1 LOC728752 ARL17A SLC12A6 APOBEC3B TRAPPC14
ZDHHC21 CARD8-AS1 ZNF445 SH2B1 RBL2 SLC25A12 NXT2 MYBPC2 SPCS3 C6orf52 CATSPERG UPK3BL1 SMDT1 SNORD30 CEP192 DMAC2L TSGA10 WDR37 SLC44A1 LRIG2 SNORD69 INO80B C6orf62 CSAD MAP3K13
KIDINS220 ZNF530 MBD1 MIR7-1 TNFAIP8 RAB37 TRIM27 SPRING1 EXOC8 ANKRA2 MFSD6 ENTPD1-AS1 ATP6V1G1 NOL8
